MYOD1 (myogenic differentiation 1)
Homo sapiens, ChEA3 tissue library, prostate

Content: genes co-expressed with the factor in samples of this tissue

Co-expressed genes (300):
UGT2B29P, RP11-481E4.1, ELOCP30, EIF4EBP2P1, RP11-359P18.7, RP11-463H24.1, PABPC1P5, NOS2P2, MOB1AP1, HMGN1P16, KRT8P27, LYPLA1P1, OR2Z1, RP1-172I22.1, CHCHD2P4, RP11-505K1.1, AC119403.1, RPL30P5, CTD-2267D19.7, OR4A16, PDCL3P7, RP11-318K12.1, CTHRC1P1, RP11-388E23.4, CYB5AP4,
OR5M10, RP11-496I2.8, CLPTM1LP1, OR5H15, OR9G4, TAS2R7, RP11-232D9.2, AC114783.1, IFNWP15, OR10J1, BNIP3P31, RP11-748L13.7, RPL36P18, RPS27P5, RP11-448N11.3, RP11-392L5.2, RP11-72M10.5, ZKSCAN8P2, OR9G3P, RP11-93K22.1, OR6D1P, LL22NC03-123E1.5, RP11-107P7.1, RP11-814M22.2, RP11-286H14.2,
EI24P2, HMGB3P12, ZNF646P1, CDY22P, OR5BR1P, OR1D4, OR6C65, RP11-121C6.4, RP11-11N6.1, RP11-97F8.1, OR5H14, PLA2G12AP2, RP11-342F21.1, CTB-88F18.2, RP11-68L18.2, TAS1R2, RP11-377H23.1, SPAG11A, RP11-122C5.2, KB-1433G4.1, OR5M8, KRT18P44, OR2M5, RP11-1277H1.3, MTND1P31,
RP11-760D2.10, OR2T12, AC018712.2, CTD-2521M24.10, OR5M1, RP5-967N21.2, SFPQP1, RP4-560B9.6, RP3-377O6.2, PHKBP1, RP11-719N22.1, CCDC34P1, RP11-512N21.1, RP11-536C10.19, RP11-313I2.7, RP11-589F4.2, CYP2C44, EIF4E1B, CENPUP1, RP11-250H24.6, CTD-2299I21.1, CFAP95, MTND2P31, RP5-1004I9.2, FLT1P1,
DDX18P6, RP11-395M19.1, KIR2DP1, KRT18P50, VPREB1, RP11-157B13.13, RP11-157B13.3, OR4A1P, AC010153.3, TMSB10P2, PAXBP1P1, RTN3P1, RPS12P21, UQCRHP4, PSMA6P3, RP11-321E2.7, RP3-388M5.8, RP11-787P24.2, RP11-38O23.3, AC008173.1, RP11-344A7.1, SPATA31B1P, GAPDHP41, RP11-483E23.9, TPM3P3,
KRT128P, MTATP6P14, TRAJ33, RP11-524L6.3, TUBB4BP1, CNN2P7, TUBB8P2, ATP5MC1P1, KRT18P55, OR8A2P, RP11-163I18.2, RP11-440D17.6, ELOCP13, CTD-2244C20.1, RP11-568J23.7, THAP12P8, C2orf69P4, CARS1P2, RPS7P2, RP11-338L22.3, RP11-552J9.12, DUTP8, RP11-572P18.2, FAM106DP, CNTNAP3P1,
RP11-678B3.1, TPST2P1, FAM47C, RP11-451H23.2, NEK4P2, MTND1P35, TRAV34, EDDM3DP, OR2N1P, RP11-455J15.1, HMGB1P46, RP1-300I2.3, SLC25A3P1, OR5I1, RPL35AP3, FDPSP6, SLC9B1P4, OR2J3, OR7E158P, OR6M3P, CFTRP1, AC096664.1, DEFB103B, JKAMPP1, OR56A3,
CTD-2036J7.1, OR52X1P, AC080002.1, MATN4, RP11-101E5.7, RP11-228G3.1, CBX3P3, RP11-678G14.5, RP4-666O22.3, MTCYBP22, KCNA1, RP11-1G11.2, MTCO2P4, KIR3DL2, RPEP2, RP11-707M1.1, MRGPRX2, SCN10A, FAM166AP3, IGBP1P3, CYCSP49, BUD31P2, RP11-219H23.2, AC008694.3, TRAV28,
RP11-1348G14.6, MRM3P1, PABPC1P2, MS4A5, RP11-564C24.1, ELK1P1, IGHV7-34-1, ZNF886P, KRT8P20, FABP5P1, CTC-507E2.2, RP11-521D12.4, E2F3P1, RP11-762B21.5, RP11-156F23.2, RPL23AP93, ZNF72BP, POLR3GP2, RP11-160N1.8, RP11-296L22.7, AC013269.5, METTL24, CTB-152G17.4, IL17F, C10orf105,
OR8I1P, RPL12P36, HCFC2P1, RANP7, SRRM1P2, RP11-9L18.2, STRA8, SNX18P27, OR10AA1P, GTF2F2P2, CTD-2269E23.4, HNRNPCL1, CTA-326K9.1, IGHV3-65, LL22NC03-88E1.18, OR11I1P, RP5-901A4.5, RP11-255E6.5, ISCUP1, TOMM22P6, NUTM2F, DUX4L28, TRAV8-4, RPL35AP30, ABHD17AP9,
KRTAP10-5, RP11-339A11.1, TAS2R60, RP11-90K18.1, AC006499.7, OR7E35P, MMP27, MTCYBP10, DPPA3, RP11-736K12.1, CTC-422A18.2, RP11-331H2.4, OR10Q2P, SALL1P1, AC139712.2, RP13-492C18.1, AC091304.1, CTD-2031P19.4, RPL41P5, CEACAMP5, CTD-2272G21.3, KRT82, OR6C5P, RP11-228O6.2, SLC17A6,
VN1R35P, AC005777.3, RPL7P29, SETSIP, MTCO3P1, TAS2R9, COL6A5, SUMO2P14, HNF4GP1, GABRG2, AC007618.3, PAGE2, GALNTL5, CICP24, DEFB107B, KCTD9P4, RP5-905H7.7, RP11-1267H10.2, OR2H1, OR5D17P, AC104698.2, GTF2IP3, KRTAP13-3, KCTD10P1, UBE2U
